Gene set: pharyngeal nerve
Species: Caenorhabditis elegans
Database: WormEnrichr library Anatomy GeneRIF Predicted zscore
Set type: genes predicted for the term from their co-expression with genes already linked to it

Genes (200):
bam-2 daf-19 unc-33 F10E7.9 ftt-2 unc-9 F47G4.4 F33G12.6 apl-1 ctbp-1 jph-1 sad-1 C29H12.6 syd-2 C35E7.4 unc-80 ptrg-1 lin-17 rsf-1 exc-7 jnk-1 F26F12.3 inx-1 shn-1 unc-44
dip-2 H11E01.3 grk-1 lin-59 fln-2 ccb-1 dyn-1 dpy-21 sup-37 unc-70 ldb-1 mpz-1 ZK287.1 nsy-1 atgp-1 jmjd-3.1 hst-3.2 F52G3.1 let-526 che-12 cls-3 daf-5 toe-4 nhr-1 tpa-1
lrch-1 dgn-1 kpc-1 dep-1 rpm-1 unc-7 B0198.3 pag-3 unc-1 cest-19 hda-4 mfsd-6 attf-4 alr-1 hlb-1 lin-14 ttyh-1 syg-2 arrd-4 F54E4.3 gbb-1 kal-1 unc-86 mab-20 ptp-1
ptl-1 unc-14 aex-3 toca-1 scd-1 olrn-1 max-1 klc-2 fmil-1 ddr-1 Y54G2A.26 unc-10 sax-3 acy-1 ceh-20 lad-2 cdh-9 efn-2 rig-3 syd-9 magi-1 hif-1 ttx-1 nlr-1 dsh-1
fmi-1 tag-278 unc-79 qui-1 eri-12 zag-1 Y39G10AR.11 C02B10.3 cmk-1 pha-4 gpb-1 Y97E10AR.1 egl-2 unc-6 mig-15 egl-19 crb-1 frm-3 unc-73 rig-1 unc-41 jip-1 W03G11.4 dys-1 nhl-3
F11D5.1 myrf-2 F25F8.1 alg-1 zoo-1 unc-53 unc-2 mapk-15 sup-12 hlh-30 F10G8.8 nrx-1 Y67D8C.9 rgs-6 unc-13 gogo-1 aat-3 K05F1.6 spc-1 dlg-1 K09F5.6 F07A5.4 unc-18 unc-103 rrc-1
unc-36 sma-9 egl-30 Y43F8C.3 bug-1 elks-1 cfi-1 cpna-5 vab-3 grdn-1 miz-1 chd-7 set-19 zfp-1 cdh-1 H10E21.5 sdn-1 F32B5.7 F54C8.6 lgc-39 slo-1 zfh-2 madd-2 ptp-3 ddr-2
T28D6.4 Y73F8A.5 rhgf-1 pitp-1 ZK265.7 syd-1 unc-5 ncx-3 F28E10.1 lron-11 jac-1 syg-1 unc-83 ajm-1 unc-115 apa-2 plx-2 dgk-1 ncam-1 Y64G10A.7 ceh-6 daf-3 madd-4 mig-10 R03H10.2
